microRNA set: cyclin K-CDK12 complex (GO:0002944)
Species: Homo sapiens
Database: miEAA, GO Annotations indirect mature

microRNAs (47):
hsa-miR-144-3p, hsa-miR-193a-3p, hsa-miR-4311, hsa-miR-6515-5p, hsa-miR-3617-3p, hsa-miR-216b-3p, hsa-miR-548t-3p, hsa-miR-4647, hsa-miR-27a-3p, hsa-miR-484, hsa-miR-27b-3p, hsa-miR-765, hsa-miR-548aa, hsa-miR-4753-3p, hsa-miR-548ap-3p, hsa-miR-4262, hsa-miR-4443, hsa-miR-10b-5p, hsa-miR-216b-5p, hsa-miR-128-3p, hsa-miR-216a-3p, hsa-miR-4662b, hsa-miR-181d-5p, hsa-miR-181b-5p, hsa-miR-744-5p,
hsa-miR-7154-3p, hsa-miR-548p, hsa-miR-4524a-3p, hsa-miR-4762-5p, hsa-miR-377-3p, hsa-miR-6894-5p, hsa-miR-3681-3p, hsa-miR-766-5p, hsa-miR-545-3p, hsa-miR-296-3p, hsa-miR-181c-5p, hsa-miR-193b-3p, hsa-miR-503-5p, hsa-miR-9-5p, hsa-miR-4781-3p, hsa-miR-513a-5p, hsa-let-7b-5p, hsa-miR-3613-3p, hsa-miR-4426, hsa-miR-130b-5p, hsa-miR-181a-5p, hsa-miR-567
